# PROP1 (PROP paired-like homeobox 1)

Organism: Homo sapiens
Source: ChEA3 tissue library, upper GI
Content: genes co-expressed with the factor in samples of this tissue

Co-expressed genes (300):
RP13-177J6.3, ANP32CP, RPS20P1, KRT8P37, RP3-348I23.3, LSM3P4, HBS1L, DDX3P1, RP11-215P8.1, ADAM3B, RP11-82O19.2, MCIDAS, KRT8P45, GABRR1, RPL39P38, CIMIP6, RP11-173A6.2, PPIAP14, RPL6P30, EFL1P1, AC010091.1, CTD-2311A18.1, OLIG1, CD7, ACSM1,
RP11-561B11.1, RP11-333A23.1, ZBTB42, TSACC, LYG1, RPS17P5, AC069513.1, RERGL, ZFP14, S100A11, RP11-886H22.1, PNKDP1, WDR38, CD19, CCDC192, ZNF446, SGCG, CAMSAP3, PUSL1, RNF111, RNF214, AC007365.4, ACVR1B, LRRC26, ANO3,
BTBD8, STOML3, NMNAT3, RP11-458I7.1, IRF7, ANKRD37, C1QTNF8, LRRC37A12P, RP11-57C19.6, AC017078.1, RPL7P17, SLCO1B7, VN1R31P, CTB-2L9.1, CYP51A1P2, TEKT4, AC068522.4, ETHE1, CTC-512J14.5, CALHM3, PRR7, LRRIQ3, POU2AF2, OR4F13P, RP11-357G3.2,
RHBDF2, CAPG, POC1A, FCF1P7, ZNF699, HNRNPKP4, ADAT1, NPNT, RPL21P32, OGFOD2, FAM174C, DNAJC19, RP11-467J12.4, AC092798.2, TMEM132E, ARHGAP8, CDC26, FBXL16, OVOL2, AP5M1, RP11-377D9.1, ANAPC10, STN1, CEMP1, WDR59,
CFHR3, CTAGE8, RPL18AP8, PROX2, ZNF396, TMPRSS13, LTB4R2, RPL17P45, ANKRD22, TPO, MRPL19, TIMM23, AC145212.1, SYT6, RPL29P11, RPL7P3, CBR4, RASL10A, RP11-820K3.2, TPRX1, MRPL54, DNAAF3, NXN, ANKS4B, PIERCE1,
PAN2, BCKDHA, SLC67A1, RPL23AP37, HTR1F, DCDC2, EDN2, CCNO, VWC2L, TMEM102, C2CD2, KBTBD3, PEX5L, CHMP6, RP11-364B6.2, CHD7, TMEM200C, HINT2, PPP1R27, PFN1P6, RP11-253E3.1, PCBD2, RP11-621K7.1, ADAM20, TMEM267,
S100A10, MRTO4, SLC22A15, MANSC1, COA5, PCP4L1, EEF1A1P28, BCAT2, SLC22A5, AC145212.2, ZNF320, C19orf33, PAXIP1, WDR17, RPL36AP26, PCID2, CIROZ, CEP15, CLDN22, RP11-134F2.8, HYAL4, WDR25, LBX2, ENAM, SCGB2B2,
RPA1, LRRFIP1P1, FAM3B, KLF8, EFHB, TRIM60, LINC02210, SENP8, FAM3D, DPH6, COMTD1, FANK1, KRT18P59, PFDN6, UPK1B, MTCYBP18, IDUA, TXNDC17, RP11-368J21.3, COMMD10, FAM227B, ZRANB1, SLC6A20, SH2D4A, DBI,
DTNBP1, HMGB1P45, PLAC1, NR0B1, TSNARE1, KHDC1, CHAC2, SLCO4C1, DHRS4L1, HHLA1, SLC25A43, RPL10AP5, DUX4L50, FAM241B, POLR3B, NT5DC1, RPL41, DUSP23, IRS4, NRG4, TPRA1, MAP3K19, ISM1, ASXL3, METTL18,
NIT2, PRDM10, H1-12P, TRAP1, AL161905.1, DDT, BRSK2, EXOSC5, SH2D1A, KY, POLR2I, TEF, RP11-302F12.1, ZNF658, KCNS2, MRPS11, UPK3BL1, PITHD1, IFT22, TAFAZZIN, PNMA5, TLR5, CYB5A, PSMD6, CEP97,
FHIT, ZNF335, NHERF1, SGSH, DNAI7, MAGOH, KRT19, HSPB9, CRADD, CTC-563A5.4, MTCO1P2, DNPH1, RSPH9, KLC3, RPSAP18, ADGRG4, ANAPC16, RAD9A, MRPL51, PGAP2, LDHD, H3C9P, ZNF625, H3C12, LTAP1,
PHF5A, WRAP53, RAB36, RRP1, RNF180, DYNLT2, RP11-804M7.1, MAPK4, SMIM18, TP53RK, VXN, ST6GALNAC2, SPATA1, RAB25, LYPLAL1, MPP4, MRPL18, DYNLT4, NRIP2, ABHD18, KLHL35, COX5A, ABCD1, EEF1B2P6, MAOB
